Organism: Mus musculus
Source: Gene Ontology annotations
Aspect: biological process
Evidence codes: IDA direct assay

Genes annotated directly (1):
- Fkrp (fukutin related protein): acts upstream of or within, IDA PMID:31296900

Further genes annotated to more specific terms (1):
Sord

GO term: pentitol metabolic process
The chemical reactions and pathways involving pentitols, any alditol with a chain of five carbon atoms in the molecule.
Identifier: GO:0019519
Synonyms: pentitol metabolism
Parent terms: is a carbohydrate metabolic process; is a polyol metabolic process
Child terms with annotated genes: pentitol catabolic process (1); xylitol metabolic process (1)
